Organism: Homo sapiens
Source: Rat Genome Database Pathway Ontology annotations
Evidence codes: IEA electronic annotation; TAS traceable author statement

Genes annotated directly (33):
- ARR3 (arrestin 3): TAS PMID:21824527; TAS PMID:22074925
- CIMIP3 (ciliary microtubule inner protein 3): TAS PMID:22074925; IEA from KEGG
- CNGA1 (cyclic nucleotide gated channel subunit alpha 1): TAS PMID:12087135; IEA from KEGG
- CNGA3 (cyclic nucleotide gated channel subunit alpha 3): TAS PMID:12087135
- CNGB1 (cyclic nucleotide gated channel subunit beta 1): TAS PMID:12087135; IEA from KEGG
- CNGB3 (cyclic nucleotide gated channel subunit beta 3): TAS PMID:12087135
- GNAT1 (G protein subunit alpha transducin 1): TAS PMID:22074925; IEA from KEGG
- GNAT2 (G protein subunit alpha transducin 2): TAS PMID:22074925; IEA from KEGG
- GNB1 (G protein subunit beta 1): TAS PMID:22074925; IEA from KEGG
- GNB3 (G protein subunit beta 3): TAS PMID:22074925
- GNB5 (G protein subunit beta 5): TAS PMID:22074925
- GNGT1 (G protein subunit gamma transducin 1): TAS PMID:22074925; IEA from KEGG
- GNGT2 (G protein subunit gamma transducin 2): TAS PMID:22074925
- GRK1 (G protein-coupled receptor kinase 1): TAS PMID:21903131; IEA from KEGG
- GRK7 (G protein-coupled receptor kinase 7): TAS PMID:21903131; IEA from KEGG
- GUCA1B (guanylate cyclase activator 1B): TAS PMID:22074925; IEA from KEGG
- GUCY2D (guanylate cyclase 2D, retinal): TAS PMID:22074925; IEA from KEGG
- GUCY2F (guanylate cyclase 2F, retinal): TAS PMID:22074925; IEA from KEGG
- OPN1LW (opsin 1, long wave sensitive): TAS PMID:21704730
- OPN1MW (opsin 1, medium wave sensitive): TAS PMID:21704730
- OPN1SW (opsin 1, short wave sensitive): TAS PMID:21704730
- PDE6A (phosphodiesterase 6A): TAS PMID:15224133; IEA from KEGG
- PDE6B (phosphodiesterase 6B): TAS PMID:15224133; IEA from KEGG
- PDE6C (phosphodiesterase 6C): TAS PMID:15224133
- PDE6G (phosphodiesterase 6G): TAS PMID:15224133; IEA from KEGG
- PDE6H (phosphodiesterase 6H): TAS PMID:15224133
- RCVRN (recoverin): TAS PMID:22074925; IEA from KEGG
- RGS9 (regulator of G protein signaling 9): TAS PMID:22074925; IEA from KEGG
- RGS9BP (regulator of G protein signaling 9 binding protein): TAS PMID:22074925
- RHO (rhodopsin): TAS PMID:21704730; IEA from KEGG
- SAG (S-antigen visual arrestin): TAS PMID:21824527; TAS PMID:22074925
- SLC24A1 (solute carrier family 24 member 1): TAS PMID:18690016; IEA from KEGG
- SLC24A2 (solute carrier family 24 member 2): TAS PMID:18690016

Genes annotated directly: IEA from KEGG (10):
CALML3, ARRB2, CALML5, GNAT3, CALM3, ARRB1, GUCA1C, CALM1, CALML6, CALM2

Pathway: visual phototransduction pathway
The signaling pathway initiated by light-induced isomerization of 11-cis retinal and subsequent activation of its photoreceptors in rods and cones.
Identifier: PW:0000962
Parent terms: is a photosignal transduction pathway; is a vitamin A and metabolites signaling pathway; is a sensory system signaling pathway; part of vitamin A homeostasis
Child terms with annotated genes: altered visual phototransduction pathway (8)
